GO term: MIS12/MIND type complex
Species: Candida parapsilosis CDC317
Database: Gene Ontology annotations
Description: A multiprotein kinetochore subcomplex that binds to centromeric chromatin and forms part of the outer kinetochore. It helps to recruit outer kinetochore subunits that will bind to microtubules. In humans, it consists of MIS12, DSN1, NSL1 and PMF1.
Identifier: GO:0000444
Synonyms: MIND complex
Parent terms: is a outer kinetochore
Aspect: cellular component
Evidence codes: IEA electronic annotation

Genes annotated directly (1):
- CPAR2_110120 (uncharacterized protein): part of, IEA
